PMC11328671-jitc-12-4-s003.pdf-273-MXD4_MXD4
Homo sapiens, Harmonizome dataset Rummagene Transcription Factor Associations 2026

Study: PMC11328671
Set type: transcription factor
Association: gene-transcription factor associations from automated text-mining of biomedical literature
Measurement: association by text-mining

Genes (52):
- COPS9 (COP9 signalosome subunit 9)
- MXI1 (MAX interactor 1, dimerization protein)
- MXRA5 (matrix remodeling associated 5)
- MXRA7 (matrix remodeling associated 7)
- MXRA8 (matrix remodeling associated 8)
- MYADM (myeloid associated differentiation marker)
- MYADML2 (myeloid associated differentiation marker like 2)
- MYB (MYB proto-oncogene, transcription factor)
- MYBBP1A (MYB binding protein 1a)
- MYBL1 (MYB proto-oncogene like 1)
- MYBL2 (MYB proto-oncogene like 2)
- MYBPC1 (myosin binding protein C1)
- MYBPC2 (myosin binding protein C2)
- MYBPC3 (myosin binding protein C3)
- MYBPH (myosin binding protein H)
- MYBPHL (myosin binding protein H like)
- MYC (MYC proto-oncogene, bHLH transcription factor)
- MYCBP (MYC binding protein)
- MYCBP2 (MYC binding protein 2)
- MYCBPAP (MYCBP associated protein)
- MYCL (MYCL proto-oncogene, bHLH transcription factor)
- MYCN (MYCN proto-oncogene, bHLH transcription factor)
- MYCT1 (MYC target 1)
- MYD88 (MYD88 innate immune signal transduction adaptor)
- MYDGF (myeloid derived growth factor)
- MYEF2 (myelin expression factor 2)
- MYEOV (myeloma overexpressed)
- MYF5 (myogenic factor 5)
- MYF6 (myogenic factor 6)
- MYH1 (myosin heavy chain 1)
- MYH10 (myosin heavy chain 10)
- MYH11 (myosin heavy chain 11)
- MYH13 (myosin heavy chain 13)
- MYH14 (myosin heavy chain 14)
- MYH15 (myosin heavy chain 15)
- MYH16 (myosin heavy chain 16)
- MYH2 (myosin heavy chain 2)
- MYH3 (myosin heavy chain 3)
- MYH4 (myosin heavy chain 4)
- MYH6 (myosin heavy chain 6)
- MYH7 (myosin heavy chain 7)
- MYH7B (myosin heavy chain 7B)
- MYH8 (myosin heavy chain 8)
- MYH9 (myosin heavy chain 9)
- MYL1 (myosin light chain 1)
- MYL10 (myosin light chain 10)
- MYL12A (myosin light chain 12A)
- MYL12B (myosin light chain 12B)
- MYL2 (myosin light chain 2)
- MYL3 (myosin light chain 3)
- MYL4 (myosin light chain 4)
- MYL5 (myosin light chain 5)
